Organism: Homo sapiens
Source: Human Phenotype Ontology gene annotations

Genes with this phenotype in their diseases (2):
- RNF31 (ring finger protein 31): immunodeficiency 115 with autoinflammation (OMIM:620632, 1/1)
- HMOX1 (heme oxygenase 1): Heme oxygenase-1 deficiency (ORPHA:562509, frequent)

Phenotype: Elevated circulating haptoglobin concentration
The concentration of haptoglobin in the blood circulation is above the upper limit of normal.
Identifier: HP:0020180
Synonyms: Elevated haptoglobin concentration; Elevated haptoglobin level; Elevated haptoglobin level in blood; Increased haptoglobin concentration; Increased haptoglobin level; Increased haptoglobin level in blood
Parent terms: is a Abnormal circulating haptoglobin concentration
